# filamentous actin

Organism: Homo sapiens
Source: Harmonizome dataset COMPARTMENTS Text-mining Protein Localization Evidence Scores
Set type: cellular component
Association: protein-cellular component associations from automated text-mining of biomedical literature
Measurement: association by text-mining

A two-stranded helical polymer of the protein actin. (Gene Ontology, GO_0031941)

Genes (587):
TPM1 GSN VCL RAC1 RAC3 CDC42 CTTN PFN1 PFN4 PFN2 EZR NEXN PXN AKT1 MSN TJP1 CALD1 CALM2 CALM3 CALM1 RDX FSCN1 SRC FN1 DBN1
CDH1 FMN1 WAS DNM2 VASP MYLK OCLN PLS1 DNAH8 ACTG1 LIMK1 ACTN4 DNASE1 SCIN MARCKS CDH5 TMSB4X ACTB RAC2 VAV1 FLNA FSCN3 EPB41 FSCN2 CFL1
MYO5A PAK1 PPP1R9B WASL SSH1 DSTN MYO1A ACTN1 TMOD4 IQGAP1 ALB CDH2 CORO1A SVIL SLC25A16 SRF SWAP70 ICAM1 CFL2 WDR1 ANXA2 CORO1C GC ACTA1 CXCL12
PKN1 UTRN ANLN PLEK DMD ACTN2 AFDN MYO1C MYH2 TMOD1 PPP1R12A SELL COTL1 ITGAM MYO1B ZYX NEB HCK SEBOX TMSB10 ACTR2 CD44 DMTN SYN1 MGAM
TRIOBP MYL12A RAPH1 TUBA1A MYLK3 PLS3 NPHS1 MPG ITPKA INS FLNC TNNT1 NCKAP1L DIAPH3 SEMA3A FLNB EPS8 MYO1E TNS1 PALLD NGF FYN SYK ESPN CD2AP
ILK CLDN1 LYN HSPB6 FHOD1 TAGLN TMOD3 MYO7A CXCL8 HIP1R MCF2 SYNPO KLHL2 NHERF1 EGFR WASH7P WASH6P WASHC1 MYO6 MMP9 PLCG1 ARHGAP1 MAPK14 TNF CLDN7
LIMK2 MMP2 CTSK DOCK8 BAIAP2 DOCK2 TNNT2 CTNNB1 DBNL SHROOM3 LSP1 ANXA1 TTN ARF6 AMOT EEF1A1P6 PDCL3 MYO18A ROCK1 ANK1 ARHGEF2 ERMN PTPA GJA1 RHOB
TPM3 MYO10 PSTPIP1 NECTIN1 PTEN DOCK5 BCAR1 TGFB1 NCKAP1 ITGB4 HIP1 ARPC3 EEF1A1 ARHGAP35 PFKM PRKD1 IQGAP2 EDN1 LCK AMOTL1 CNN1 SLA2 C5AR1 DAPP1 FABP9
ACTR3 CRK ITGB3 MYOT ITGB2 CDH23 CDK5 SAR1A JUN USH1C CAV1 SPTB RHOQ ARHGEF7 MAPK3 MBTPS1 DECR1 CORO1B ITGB7 ITGB8 MYH1 ITGB6 SEPTIN5 SELPLG RAP2B
TLN2 MAP2 CASP3 ARHGDIA CTNND1 GSTA4 ARF3 PAK4 ABL2 RAB1B SYNPO2 CCN2 HCLS1 VCAM1 AQP2 MICAL1 GSTA3 GAP43 DAAM1 LCP2 BDNF GSTA2 MAPKAPK2 GAPDH LIMA1
CXCR2 BCR GSTA1 CCR7 KNG1 ANXA5 TAGLN3 HRAS ITGB1 MAPT ACP3 MYH10 ITGAL CX3CL1 FPR1 VEGFA PTPN11 AMOTL2 EVL ANXA6 TPM2 PTK2 ALPG ALPL CSF1
ALPP PDLIM4 PARVG ABLIM3 MARCKSL1 SHROOM2 SELP MYO1D CLDN5 TIAM1 CD4 FGR APBB1IP ITPRID2 ANXA8 RTKN GAS2L3 TLN1 MYL2 ATP5F1D MAPK8 ICAM3 PLEK2 CAMP S100A10
CALCR MICALL2 BTK CAPZA3 CD47 CAMK2G CORO7 ARPC2 CDK5RAP1 ROCK2 RAB13 PPP1R14A PARVA DAG1 PHACTR1 IL1B MTSS1 CCL3 PPP1CB GMFG FCHSD2 INPPL1 CCL21 CAPZB HOMER2
SYNE1 TLNRD1 CORO2B SMAD2 GPHA2 SHROOM4 DOCK1 CBL NPHS2 FMN2 CDC42SE1 PPP1R18 INPP5D SPIRE1 MYO9B CCL19 EPS8L3 RAB27A BRWD1 BAIAP2L1 ICAM2 ACTA2 FARP1 TF GAS2
VPS13A PARP1 PKD1P6 HSF4 INSR PTPRD CDK14 CDC42SE2 TJP2 GAS2L2 PPP1R12B KRTAP1-5 MRTFA KRTAP2-3 KRTAP2-1 BIN3 RAI14 OCSTAMP NCK2 PTPN12 COBL TMOD2 EFNA2 MYH9 NFATC1
HSPB1 KLHL20 RHPN1 ITPKB FRMD7 ABLIM1 GAS7 MYOCD PLEKHA2 NF2 VILL AMPH PTPN3 NEBL CCR1 JUP ARHGEF1 MACF1 ARHGAP24 CLDN4 NCKIPSD ADD2 ATP6V1C1 ITGA2 PPP2CA
FCGR2A LRPAP1 MYBPC2 OCRL ZHX2 IGLC3 ACTG2 MYBPC3 ADCY2 CD302 MYO3A CCL2 DGCR6L RHOU MAPKAPK5 PNKD CTTNBP2 ADGRG3 CALCA PGK1 FRMPD4 CDKN2A CXCR1 FYB1 S100A4
FCHSD1 ITGAV GRB2 KRT19 AATF KBTBD13 PLCD1 SI LAMP1 MAPK4 RAP1A PARVB CLIC5 CCL26 ART1 CSF2 RASGRP2 TRPC6 NECTIN2 GNG12 PLAU ABR MAP4 ADD3 ALDOC
XPO6 PIK3CG ABLIM2 HOMER1 POTEI NOS3 BRMS1 TM4SF1 PLA2G1B PPP4C TIAM2 ACT SASH1 PIP5K1C CNTN1 CCDC88A BRMS1L RELN POTEF SH3RF1 IGF1 ROCK1P1 JAK2 EPS15 PCDH15
PPP6C PPP3CC MET CXCL1 TESK1 SRGAP1 ITGA4 HMGCR LEP ERCC6 PPP5C PPP2CB EFHD2 CSK PI3 PKD1 DIAPH2 CCT2 THBS1 DPYSL3 F2R EEF2 KPTN SERPINA4 MYO18B
SLC2A5 WIPF3 MTOR GAS2L1 CLDN3 F11R TBCEL ARC TPM4 CYFIP1 FGF7 CSF3 PPP3CB DES PPEF1 EPS8L2 PPP1CA MAPK11 NUAK2 CCL17 VAV2 GSTM3 PSMC6 HSP90AA1 DIAPH1
SELE STX3 MBP ARHGEF18 ANGEL1 RASA1 EPS8L1 PIP4K2A LAT GRIA1 NDUFB11 PPP3CA CXCR4 ADD1 CRKL TRIP6 SORBS1 HDAC6 CCL20 IQSEC1 MYOM2 MRC1 ABI3 PPP1CC ABI1
ALYREF TYRO3 ARHGAP18 ZMYND8 PCDHA10 ROBO4 LLGL1 PTK2B LIN7A AIF1 MAP1B CSF1R MYH11 CCIN C6orf15 TMEM47 CLMP NPPA STAT3 CADM1 ARPC5 PLD2 ANXA8L1 CYFIP2 HOMER3
ALOX5 TWF1 LASP1 LGR4 TPI1 DST SEMA3F ABCC2 ROBO2 HSPA4 FGF2 TNS2
